CHST10
Homo sapiens, Enrichr library BioPlex 2017

Set type: proteins that physically interact with the named protein or belong to its complex
Resource: http://bioplex.hms.harvard.edu/

Genes (14):
- SCGB2A2 (secretoglobin family 2A member 2)
- PPM1A (protein phosphatase, Mg2+/Mn2+ dependent 1A)
- INSL5 (insulin like 5)
- LYZL2 (lysozyme like 2)
- B3GNT1
- PARL (presenilin associated rhomboid like)
- PON2 (paraoxonase 2)
- ASIC4 (acid sensing ion channel subunit family member 4)
- NPTX1 (neuronal pentraxin 1)
- SLC67A1 (solute carrier family 67 member 1)
- PTPRK (protein tyrosine phosphatase receptor type K)
- SGPP1 (sphingosine-1-phosphate phosphatase 1)
- TMEM25 (transmembrane protein 25)
- SCGB1D1 (secretoglobin family 1D member 1)
